Paget disease of bone 7
Homo sapiens, Alliance of Genome Resources disease annotations

A Paget disease of bone that is characterized by persistent and long-lasting active bone resorption, resulting in severe skeletal deformities and high levels of serum alkaline phosphatase and bone turnover markers and that has material basis in heterozygous mutation in the PFN1 gene on chromosome 17p13.

Identifier: DOID:0051099
Synonyms: Paget's disease of bone 7; PAGET DISEASE OF BONE 7, EARLY-ONSET
Parent terms: is a Paget disease of bone
Evidence codes: IAGP association of genotype and phenotype

Associated genes (1):
- PFN1 (profilin 1): implicated, IAGP
